Organism: Xenopus laevis
Source: Alliance of Genome Resources disease annotations
Evidence codes: IEA electronic annotation

Associated genes (4):
- myh6.L (myosin, heavy chain 6, cardiac muscle, alpha L homeolog): implicated via orthology, IEA based on MYH6 (Hsa)
- myh6.S (myosin, heavy chain 6, cardiac muscle, alpha S homeolog): implicated via orthology, IEA based on MYH6 (Hsa)
- prkag2.L (protein kinase, AMP-activated, gamma 2 non-catalytic subunit L homeolog): implicated via orthology, IEA based on PRKAG2 (Hsa)
- prkag2.S (protein kinase, AMP-activated, gamma 2 non-catalytic subunit S homeolog): implicated via orthology, IEA based on PRKAG2 (Hsa)

Disease: Wolff-Parkinson-White syndrome
A form of ventricular pre-excitation characterized by a short PR interval and a long QRS interval with a delta wave. In this syndrome, atrial impulses are abnormally conducted to the HEART VENTRICLES via an ACCESSORY CONDUCTING PATHWAY that is located between the wall of the right or left atria and the ventricles, also known as a BUNDLE OF KENT. The inherited form can be caused by mutation of PRKAG2 gene encoding a gamma-2 regulatory subunit of AMP-activated protein kinase.
Identifier: DOID:384
Synonyms: anomalous atrioventricular excitation; anomalous A-V excitation; anomalous ventricular excitation syndrome; Auriculoventricular Accessory Pathway Syndrome; False Bundle-Branch Block Syndrome; Ventricular Pre-Excitation with Arrhythmia
Parent terms: is a heart conduction disease; is a congenital heart disease; is a Pre-Excitation Syndromes
